Abnormal Social Investigation MP:0001360
Mus musculus, Enrichr library MGI Mammalian Phenotype Level 4 2024

Set type: genes associated with a phenotype
Resource: http://www.informatics.jax.org/

Genes (114):
- Mchr1 (melanin-concentrating hormone receptor 1)
- Syn1 (synapsin I)
- ARMCX5-GPRASP2
- Nexmif (neurite extension and migration factor)
- Mbd5 (methyl-CpG binding domain protein 5)
- Crhr2 (corticotropin releasing hormone receptor 2)
- Eif4g1 (eukaryotic translation initiation factor 4, gamma 1)
- Grpr (gastrin releasing peptide receptor)
- Nipal3 (NIPA-like domain containing 3)
- Grin1 (glutamate receptor, ionotropic, NMDA1 (zeta 1))
- Prss12 (serine protease 12 neurotrypsin (motopsin))
- Mecp2 (methyl CpG binding protein 2)
- Nbea (neurobeachin)
- Srr (serine racemase)
- Lpar5 (lysophosphatidic acid receptor 5)
- Pde11a (phosphodiesterase 11A)
- Scn2a (sodium channel, voltage-gated, type II, alpha)
- Grin3b (glutamate receptor, ionotropic, NMDA3B)
- Dlgap2 (DLG associated protein 2)
- Src (src proto-oncogene, non-receptor tyrosine kinase)
- Csk (c-src tyrosine kinase)
- Lrrtm1 (leucine rich repeat transmembrane neuronal 1)
- Nlgn1 (neuroligin 1)
- Gng8 (guanine nucleotide binding protein (G protein), gamma 8)
- Pak2 (p21 (RAC1) activated kinase 2)
- Stx1a (syntaxin 1A (brain))
- Nrxn2 (neurexin II)
- Avpr1a (arginine vasopressin receptor 1A)
- Pten (phosphatase and tensin homolog)
- Scn1a (sodium channel, voltage-gated, type I, alpha)
- Vps13a (vacuolar protein sorting 13A)
- Lrfn2 (leucine rich repeat and fibronectin type III domain containing 2)
- Dlgap1 (DLG associated protein 1)
- Csmd3 (CUB and Sushi multiple domains 3)
- Oprm1 (opioid receptor, mu 1)
- Tsc2 (TSC complex subunit 2)
- Avpr1b (arginine vasopressin receptor 1B)
- Brinp1 (bone morphogenic protein/retinoic acid inducible neural specific 1)
- Nlgn3 (neuroligin 3)
- Npas3 (neuronal PAS domain protein 3)
- Crebrf (CREB3 regulatory factor)
- Pde10a (phosphodiesterase 10A)
- Mapk8ip2 (mitogen-activated protein kinase 8 interacting protein 2)
- Reln (reelin)
- Chd8 (chromodomain helicase DNA binding protein 8)
- Shank2 (SH3 and multiple ankyrin repeat domains 2)
- Ccdc28b (coiled coil domain containing 28B)
- Arhgap32 (Rho GTPase activating protein 32)
- Grin2b (glutamate receptor, ionotropic, NMDA2B (epsilon 2))
- Dlg4 (discs large MAGUK scaffold protein 4)
- Cbarp (calcium channel, voltage-dependent, beta subunit associated regulatory protein)
- Dock7 (dedicator of cytokinesis 7)
- C9orf72 (C9orf72, member of C9orf72-SMCR8 complex)
- Gnao1 (guanine nucleotide binding protein, alpha O)
- Itpr3 (inositol 1,4,5-triphosphate receptor 3)
- Trpm2 (transient receptor potential cation channel, subfamily M, member 2)
- Ehmt1 (euchromatic histone methyltransferase 1)
- Nfix (nuclear factor I/X)
- Cadps2 (Ca2+-dependent activator protein for secretion 2)
- Zfp521 (zinc finger protein 521)
- Cttnbp2 (cortactin binding protein 2)
- Arhgef10 (Rho guanine nucleotide exchange factor 10)
- Kdm5c (lysine demethylase 5C)
- Arid1b (AT-rich interaction domain 1B)
- Adcy3 (adenylate cyclase 3)
- Sh3rf2 (SH3 domain containing ring finger 2)
- Syn3 (synapsin III)
- Kif3b (kinesin family member 3B)
- Syn2 (synapsin II)
- Prex1 (phosphatidylinositol-3,4,5-trisphosphate-dependent Rac exchange factor 1)
- Esr1 (estrogen receptor 1 (alpha))
- Arx (aristaless related homeobox)
- Wfs1 (wolframin ER transmembrane glycoprotein)
- Grn (granulin)
- Apba2 (amyloid beta precursor protein binding family A member 2)
- Bckdk (branched chain ketoacid dehydrogenase kinase)
- Slc18a3 (solute carrier family 18 (vesicular monoamine), member 3)
- Nat8l (N-acetyltransferase 8-like)
- Nrcam (neuronal cell adhesion molecule)
- En2 (engrailed 2)
- Srgap3 (SLIT-ROBO Rho GTPase activating protein 3)
- Slc6a4 (solute carrier family 6 (neurotransmitter transporter, serotonin), member 4)
- Oxt (oxytocin)
- Oxtr (oxytocin receptor)
- Cpap (centrosome assembly and centriole elongation protein)
- Disc1 (disrupted in schizophrenia 1)
- Prickle1 (prickle planar cell polarity protein 1)
- Vrk3 (vaccinia related kinase 3)
- Tbr1 (T-box brain transcription factor 1)
- Rln3 (relaxin 3)
- Fmr1 (fragile X messenger ribonucleoprotein 1)
- Chrnb2 (cholinergic receptor nicotinic beta 2 subunit)
- Ptger1 (prostaglandin E receptor 1 (subtype EP1))
- L1cam (L1 cell adhesion molecule)
- Ucn3 (urocortin 3)
- Rnf180 (ring finger protein 180)
- Slc9a9 (solute carrier family 9 (sodium/hydrogen exchanger), member 9)
- Eif4ebp2 (eukaryotic translation initiation factor 4E binding protein 2)
- Il6 (interleukin 6)
- Tsc1 (TSC complex subunit 1)
- Crtc1 (CREB regulated transcription coactivator 1)
- Gria4 (glutamate receptor, ionotropic, AMPA4 (alpha 4))
- Maoa (monoamine oxidase A)
- Atp1a2 (ATPase, Na+/K+ transporting, alpha 2 polypeptide)
- Cacna1c (calcium channel, voltage-dependent, L type, alpha 1C subunit)
- Gria1 (glutamate receptor, ionotropic, AMPA1 (alpha 1))
- Myg1 (melanocyte proliferating gene 1)
- Gnpat (glyceronephosphate O-acyltransferase)
- Crebbp (CREB binding protein)
- Shank3 (SH3 and multiple ankyrin repeat domains 3)
- Atp2b1 (ATPase, Ca++ transporting, plasma membrane 1)
- Lrrc7 (leucine rich repeat containing 7)
- Pink1 (PTEN induced putative kinase 1)
- Mdk (midkine)
